# CCND1

Organism: Homo sapiens
Source: Enrichr library BioPlex 2017
Set type: proteins that physically interact with the named protein or belong to its complex
Resource: http://bioplex.hms.harvard.edu/

Genes (10):
- CDK1 (cyclin dependent kinase 1)
- CDK2 (cyclin dependent kinase 2)
- CDK4 (cyclin dependent kinase 4)
- CDK5 (cyclin dependent kinase 5)
- CDKN1A (cyclin dependent kinase inhibitor 1A)
- CDKN1B (cyclin dependent kinase inhibitor 1B)
- CDKN1C (cyclin dependent kinase inhibitor 1C)
- CDKN2C (cyclin dependent kinase inhibitor 2C)
- TCHH (trichohyalin)
- TSR3 (TSR3 ribosome maturation factor)
